PMC8749957-pr1c00743 Si 002.xlsx-Treatment Specific changes-Up-regulated Unique To Treatment After Filtered Against Methionine Control At Least 3 Valid Values Per Condition
Homo sapiens, Enrichr library Rummagene signatures

Study: PMC8749957
Set type: gene sets mined from supplementary tables of open-access papers
Resource: https://rummagene.com/

Labelled up (74):
- IGF2R (insulin like growth factor 2 receptor)
- FERMT3 (FERM domain containing kindlin 3)
- LOXL3 (lysyl oxidase like 3)
- MAN1A1 (mannosidase alpha class 1A member 1)
- CBLN4 (cerebellin 4 precursor)
- ENO1 (enolase 1)
- COL18A1 (collagen type XVIII alpha 1 chain)
- GAPDH (glyceraldehyde-3-phosphate dehydrogenase)
- LIMS1 (LIM zinc finger domain containing 1)
- CA12 (carbonic anhydrase 12)
- ADGRG6 (adhesion G protein-coupled receptor G6)
- LTBP3 (latent transforming growth factor beta binding protein 3)
- CANX (calnexin)
- ACP5 (acid phosphatase 5, tartrate resistant)
- PDIA4 (protein disulfide isomerase family A member 4)
- P4HA1 (prolyl 4-hydroxylase subunit alpha 1)
- F13A1 (coagulation factor XIII A chain)
- GPX3 (glutathione peroxidase 3)
- PGAM4 (phosphoglycerate mutase family member 4)
- HSPA5 (heat shock protein family A (Hsp70) member 5)
- PPP2R1A (protein phosphatase 2 scaffold subunit Aalpha)
- COTL1 (coactosin like F-actin binding protein 1)
- PDIA3 (protein disulfide isomerase family A member 3)
- NID1 (nidogen 1)
- PTPRS (protein tyrosine phosphatase receptor type S)
- HSP90B2P (heat shock protein 90 beta family member 2, pseudogene)
- EEF2 (eukaryotic translation elongation factor 2)
- RAB6B (RAB6B, member RAS oncogene family)
- SIL1 (SIL1 nucleotide exchange factor)
- MAN2B1 (mannosidase alpha class 2B member 1)
- PYGB (glycogen phosphorylase B)
- MGAT5 (alpha-1,6-mannosylglycoprotein 6-beta-N-acetylglucosaminyltransferase)
- SPOCK1 (SPARC (osteonectin), cwcv and kazal like domains proteoglycan 1)
- FKBP10 (FKBP prolyl isomerase 10)
- HEXB (hexosaminidase subunit beta)
- GAL (galanin and GMAP prepropeptide)
- IL24 (interleukin 24)
- APOC3 (apolipoprotein C3)
- AEBP1 (AE binding protein 1)
- TUBA4A (tubulin alpha 4a)
- LGALS3 (galectin 3)
- TG (thyroglobulin)
- HGD (homogentisate 1,2-dioxygenase)
- SORD (sorbitol dehydrogenase)
- KPNB1 (karyopherin subunit beta 1)
- PSME1 (proteasome activator subunit 1)
- SPON2 (spondin 2)
- MBNL1 (muscleblind like splicing regulator 1)
- B4GALT4 (beta-1,4-galactosyltransferase 4)
- LIPA (lipase A, lysosomal acid type)
- ACE (angiotensin I converting enzyme)
- PPIB (peptidylprolyl isomerase B)
- SLIT1 (slit guidance ligand 1)
- B4GAT1 (beta-1,4-glucuronyltransferase 1)
- NFASC (neurofascin)
- PPID (peptidylprolyl isomerase D)
- CTSF (cathepsin F)
- SERPINA3 (serpin family A member 3)
- PGAM1 (phosphoglycerate mutase 1)
- NPC2 (NPC intracellular cholesterol transporter 2)
- ASPN (asporin)
- TPI1 (triosephosphate isomerase 1)
- ERAP1 (endoplasmic reticulum aminopeptidase 1)
- NDRG2 (NDRG family member 2)
- PSME2 (proteasome activator subunit 2)
- MYDGF (myeloid derived growth factor)
- FST (follistatin)
- OSMR (oncostatin M receptor)
- ILK (integrin linked kinase)
- LDHB (lactate dehydrogenase B)
- ADAMTS1 (ADAM metallopeptidase with thrombospondin type 1 motif 1)
- YWHAB (tyrosine 3-monooxygenase/tryptophan 5-monooxygenase activation protein beta)
- HSP90B1 (heat shock protein 90 beta family member 1)
- GALNT2 (polypeptide N-acetylgalactosaminyltransferase 2)
